Organism: Rattus norvegicus
Source: miRDB v6.0
Method: targets predicted by MirTarget, scored from 50 to 100; a score above 80 is most likely real

Predicted targets, score 80 to 90 (43):
Ube2b Tcerg1l Pter Kics2 Mon2 Cntn4 Hmcn1 Chac2 Fktn Tmed7 Rab1a Rp2 Fam181a Plaat1 Prss23 Acsl4 Spock3 Dsn1 Ythdc1 Mplkip Cltc Slc71a2 Yrdc Idi1 Adcyap1
Dnajb14 Zdhhc19 Prkaa1 Csmd1 Cyp26b1 B3galt1 Cdk17 Rbfox1 Rpp30 Mme Nova1 Mob1b Asb5 Cnr1 Hnmt Mier3 Lrrcc1 Cbln2

Predicted targets, score 90 to 100 (21):
- Arl6ip6 (ARF like GTPase 6 interacting protein 6)
- Fnip1 (folliculin interacting protein 1)
- Hdip1 (HDAC and MIER1 interacting protein 1)
- Kctd15 (potassium channel tetramerization domain containing 15)
- Lin54 (lin-54 DREAM MuvB core complex component)
- Llgl1 (LLGL scribble cell polarity complex component 1)
- Macir (macrophage immunometabolism regulator)
- Mtf2 (metal response element binding transcription factor 2)
- Negr1 (neuronal growth regulator 1)
- Nemp1 (nuclear envelope integral membrane protein 1)
- Oma1 (OMA1 zinc metallopeptidase)
- Osbpl8 (oxysterol binding protein-like 8)
- Polh (DNA polymerase eta)
- Rlig1 (RNA 5'-phosphate and 3'-OH ligase 1)
- Tent4a (terminal nucleotidyltransferase 4A)
- Tmem229a (transmembrane protein 229A)
- Ube2i (ubiquitin-conjugating enzyme E2I)
- Uxs1 (UDP-glucuronate decarboxylase 1)
- Vkorc1l1 (vitamin K epoxide reductase complex subunit 1L1)
- Ythdf3 (YTH N6-methyladenosine RNA binding protein F3)
- Zfp746 (zinc finger protein 746)

microRNA: rno-miR-195-3p
